18631401-TableS3
Homo sapiens, Harmonizome dataset GeneSigDB Published Gene Signatures

Study: PMID:18631401
Link: http://genesigdb.org/genesigdb/signaturedetail.jsp?signatureId=18631401-TableS3
Set type: PubMedID
Association: gene-PubMedID associations by PubMedID of publication reporting gene signature
Measurement: association by data aggregation

Genes (1165):
ABCC1, ABCC3, ABCC5, ABCD3, ABCF2, ABCG1, ABCG2, ABHD4, ABLIM1, ADCY9, ADD3, ADM, ADORA2B, ADPRM, AEN, AFG2B, AGER, AGK, AGMAT, AGO2, AIRIM, AK2, AKAP17A, AKAP5, AKR1B10,
AKR1C2, AKR1C3, ALAD, ALDH3A1, ALDH3A2, ALDH4A1, ALDH6A1, ALG13, AMPD2, ANK3, ANKMY2, ANKRD11, ANKRD26, ANP32E, ANXA1, ANXA9, APBB2, APOBEC3B, AQP3, ARAP2, ARC, AREG, ARHGAP29, ARID5B, ARK2N,
ARL6IP5, ARMC9, ARMCX1, ARNT, ARSJ, ASB6, ASB9, ASCL1, ASNS, ASPH, ASPM, ASTN2, ATF2, ATF3, ATG101, ATG9A, ATM, ATP2A2, ATP2A3, ATP5IF1, ATP8A1, ATXN1, AUNIP, AURKA, AUTS2,
AXIN1, AZIN1, B3GNT2, B4GALT4, BATF, BAZ2B, BBOF1, BCAP29, BCL10, BCL2L1, BEGAIN, BHLHE40, BIK, BIRC5, BLNK, BLTP3B, BMAL1, BNIP1, BOP1, BORCS8, BRCC3, BRD4, BRF2, BRIP1, BRIX1,
BTG3, BUB1, BUB1B, BYSL, C11orf24, C11orf71, C14orf132, C1GALT1C1, C1orf54, C3, C3orf52, CA12, CAB39L, CABYR, CADM1, CALCR, CALML4, CALML5, CAMSAP1, CAMTA1, CAP2, CAPG, CARS1, CASP6, CASP8,
CBFA2T3, CBR3, CCDC170, CCDC86, CCN1, CCN2, CCNA1, CCNA2, CCNB2, CCND3, CCNG2, CCNO, CD24P4, CD44, CD55, CDC25C, CDC42EP2, CDC42EP3, CDC42EP4, CDCA3, CDH18, CDK14, CDK19, CDK2, CDK20,
CDK5, CDK7, CDKN1A, CDKN2AIP, CDKN2C, CDKN2D, CEBPB, CEBPD, CEBPG, CEMIP2, CENPA, CENPC, CENPE, CENPF, CENPI, CEP350, CEP43, CEP57, CERK, CERS4, CETN3, CHAC1, CHMP1B, CHORDC1, CHPT1,
CHST1, CHST12, CKAP2, CLCA2, CLCF1, CLDN1, CLDN3, CLDND1, CLK3, CLMN, CLN3, CLN8, CNOT8, CNPY2, COA7, COBLL1, COMMD3, COPS2, COQ10B, COQ8A, CPM, CPT2, CRAT, CRELD1, CRIM1,
CRLF3, CRYBG1, CRYZL1, CSGALNACT1, CSGALNACT2, CSNK1A1, CSNK1E, CSTA, CTDSP1, CTDSPL, CTNND2, CTSV, CUL4B, CUTC, CX3CL1, CXCR4, CYBRD1, CYFIP2, CYLD, CYP1A1, CYP1B1, CYP2R1, CYP4B1, CYP4F11, DAB2,
DAPK1, DBP, DCAF16, DCAF6, DCPH1, DCTD, DDAH1, DDAH2, DDIT3, DDX10, DDX18, DDX21, DEPDC1, DESI1, DGCR8, DHFR, DIO1, DIP2C, DKC1, DLG1, DLG3, DLGAP5, DLX2, DMD, DMXL1,
DNAJB1, DNAJB4, DNAJB6, DNAJB9, DNAJC12, DNAJC2, DNAJC22, DNMBP, DNTTIP2, DOLK, DPH2, DPYD, DRAM1, DRC8, DSN1, DTNA, DUSP1, DUSP14, DUSP2, DUSP3, DUSP4, DUSP5, DUSP6, DYRK2, DZIP3,
E2F5, E2F8, ECI2, EDC3, EDN1, EEF2KMT, EFEMP1, EFNA1, EFNA3, EFNB2, EFNB3, EGFR, EGR1, EGR3, EHF, EIF1, EIF1AX, EIF3J, EIF5, ELAPOR1, ELF4, ELF5, ELK4, ELL2, ELOVL2,
EMP1, ENC1, EPHA2, EPHA4, EPOR, EPS8L1, ERBB3, ERBB4, ERO1A, ESPL1, ESR1, ETS2, ETV5, F2RL1, F3, FADS1, FAM111A, FAM13A, FAM86B1, FAS, FBXO3, FECH, FFAR2, FGF13, FGFR2,
FHIT, FHL1, FHL2, FILIP1L, FJX1, FKBP1B, FMO5, FOLR1, FOS, FOSL1, FOSL2, FOXC1, FOXN3, FOXO1, FRAT1, FST, FTH1, FUT3, FUT4, FUT8, FZD1, FZD2, FZD7, GABARAPL1, GABARAPL3,
GABPB1, GAD1, GADD45A, GADD45B, GADD45G, GAL, GALK2, GALNT12, GARS1, GAS2L1, GATM, GCFC2, GCLC, GCLM, GDF15, GDPD3, GEM, GET1, GFPT2, GFRA1, GHR, GLCE, GLT8D1, GLUD2, GM2A,
GMPR2, GNA13, GNL2, GNMT, GPATCH2L, GPC1, GPER1, GPR137B, GPR19, GPR87, GPRC5A, GPX2, GRB14, GRPEL1, GTPBP4, GTSE1, GUSBP3, GYG2, H1-0, H1-10, H2AC11, H2AC17, H2AC6, H2AJ, H2BC10,
H2BC21, H2BC4, H2BC5, H2BC6, H2BC7, H2BC8, H2BC9, H3C10, H3C6, H4C15, HBEGF, HCAR3, HCFC1R1, HCFC2, HDAC4, HEATR1, HEMK2, HEXIM1, HIBCH, HK2, HMGCR, HMGCS1, HMGCS2, HMMR, HMOX1,
HNRNPA1, HNRNPH2, HNRNPH3, HOXB7, HOXB8, HOXC6, HPCAL1, HS2ST1, HSD17B11, HSPA13, HSPA1A, HSPA1B, HSPA4L, HSPA6, HSPB8, HSPBAP1, HSPH1, ICOSLG, ID2, IDS, IER3, IER5, IFIH1, IFITM1, IFNGR1,
IFRD1, IFT74, IFT81, IGF1R, IGFBP3, IGFBP5, IGSF3, IL15RA, IL1R1, IL6R, ING4, INPP1, IPO7, IQCB1, IRS2, ISG15, ISG20, ISOC1, ITGB6, ITPKB, ITPR1, ITPR2, ITPRID2, JADE1, JAG1,
JAK2, JMJD6, JUN, JUNB, JUP, KANK1, KAT6B, KBTBD4, KCNJ8, KCTD13, KCTD5, KDM6B, KHDC4, KHDRBS1, KIF11, KIF15, KIF18A, KIF20A, KIF22, KIF23, KIF3C, KIF4A, KITLG, KLC1, KLF10,
KLF11, KLF3, KLF4, KLF6, KLHL21, KLHL22, KMO, KNTC1, KPNA4, KRT16, KRT81, KYNU, LAD1, LAMB1, LARP4, LDAH, LDLR, LDLRAD4, LGALS3BP, LGALS8, LHX2, LIF, LIMA1, LIMD1, LIMK2,
LIN37, LIPG, LMCD1, LMO3, LONRF3, LPIN1, LRBA, LRFN4, LRP12, LRP8, LRRC1, LRRK1, LSG1, LSM14A, LTBP1, LY6G5C, LYN, LYPD1, LYST, MACIR, MACROH2A1, MAFB, MAFF, MAFG, MAK16,
MALL, MANF, MANSC1, MAOA, MAP1B, MAP1LC3B, MAP2, MAP2K3, MAP2K6, MAP3K1, MAP3K14, MAPK10, MAPK6, MAPRE2, MARCKS, MCC, MCF2L, MDM2, ME1, MECOM, MED16, MEIS2, MELK, METTL1, MGA,
MGAT2, MGLL, MID1, MIEF1, MINDY1, MIR22HG, MKI67, MLF1, MMACHC, MOCOS, MPHOSPH9, MPPED2, MRPS12, MRPS14, MSH2, MSX1, MT1F, MT1X, MT2A, MTCL1, MTF1, MTHFD2, MTMR2, MTPAP, MTRR,
MTSS1, MTUS1, MUC1, MVD, MXD1, MXD3, MXI1, MYB, MYC, MYCN, MYH10, MYO10, MYRIP, NAA40, NAIP, NAMPT, NAMPTP1, NASP, NAT1, NBEAL2, NBR1, NCAM2, NCAPD2, NCAPD3, NCAPG,
NCOA1, NCOA2, NDC80, NDRG1, NDRG2, NDUFAF4, NECAB2, NEDD9, NEK1, NEK2, NET1, NFE2L2, NFIB, NFIL3, NFRKB, NINJ1, NIP7, NKRF, NKX3-1, NLE1, NME7, NMRK1, NOC3L, NOL6, NOL8,
NOLC1, NOP16, NOP2, NPC1, NPY1R, NR2F2, NR4A1, NRBP1, NREP, NRP1, NSL1, NSMCE4A, NSMF, NT5DC2, NUAK1, NUAK2, NUDT3, NUDT6, NUFIP1, NUMA1, NUP153, NUP58, NUP85, NUSAP1, OBSL1,
OGA, OIP5, OLFML3, ORAI3, OSER1, OSGEPL1, OSGIN1, OSGIN2, OSMR, OSR2, OVOL2, P2RY6, PAK1IP1, PALLD, PALMD, PARP8, PARPBP, PATZ1, PAWR, PBX1, PBXIP1, PCDH9, PCLAF, PCOLCE2, PCSK6,
PCYOX1, PDCD11, PDCD2, PDCD4, PDE3B, PDE4DIP, PDLIM5, PDZK1, PDZRN3, PELO, PEX11A, PEX5, PGAP1, PGM3, PHLDA1, PHLDA2, PICALM, PIGB, PIGL, PIGV, PIK3R1, PIM1, PIN4, PKIA, PLAGL1,
PLAUR, PLBD1, PLCB4, PLCH1, PLCL1, PLCXD1, PLEK2, PLEKHA5, PLK2, PLK3, PLK4, PLLP, PLPP1, PMAIP1, PMP22, PNN, PNO1, POFUT2, POGLUT2, POLR1C, POLR1G, POLR3D, POP1, POPDC3, POT1,
PPAT, PPIF, PPM1H, PPME1, PPOX, PPP1R15A, PPP1R3C, PPP2R5C, PPP2R5D, PPP3R1, PPRC1, PQBP1, PRELID3A, PRIM2, PRKAB1, PRKAG2, PRKAR2B, PRKD2, PRMT2, PRNP, PRR15L, PRR3, PRR5, PRSS8, PSCA,
PSRC1, PTEN, PTGER4, PTP4A1, PTPN13, PTPRE, PTRH2, PUM3, PUS1, PUS7, PVR, PWP1, PWP2, PXDC1, PXMP4, PYCR3, PYROXD1, PZP, QKI, QTRT2, RAB26, RAB27B, RAB29, RAB32, RAB4A,
RABGAP1L, RABGGTB, RAD51B, RAI14, RALGPS1, RAMP1, RAP1GAP, RAP2B, RASSF1, RBBP6, RBL2, RBM12, RBM38, RBMS1, RCN1, RECQL, REEP1, REEP5, REL, RFC4, RFX5, RGCC, RGS16, RGS2, RGS20,
RHOB, RHOBTB3, RIOK3, RIPK4, RIT1, RMND1, RNASE4, RNASET2, RND1, RNF114, RNF126, RNF216, RNF43, RNF44, RNFT2, RPGR, RPL37A, RPP40, RPS6KA5, RRP1, RRP12, RRP15, RRP1B, RRP7A, RRP9,
RRS1, RSL1D1, RUNDC3B, RWDD2A, RXYLT1, S100P, SALL2, SAP30, SAT1, SATB1, SAXO6, SCARB2, SDC2, SEC14L2, SECISBP2L, SEH1L, SEL1L3, SEMA3D, SEMA3F, SEMA5A, SENP5, SERINC4, SERPINB1, SERPINB8, SERPINE1,
SERPINE2, SERTAD2, SETD4, SF3B3, SFN, SFPQ, SGCE, SGK1, SGK3, SGPP1, SH2D3A, SH3TC1, SHB, SHH, SHMT1, SHROOM2, SIK1, SIK3, SINHCAF, SIVA1, SKAP2, SKP2, SLC11A2, SLC12A2, SLC12A7,
SLC15A2, SLC16A1, SLC16A5, SLC25A12, SLC25A15, SLC25A17, SLC25A28, SLC25A32, SLC27A6, SLC2A1, SLC30A1, SLC31A2, SLC35D1, SLC35F2, SLC36A1, SLC39A14, SLC39A8, SLC3A2, SLC46A3, SLC48A1, SLC4A7, SLC6A6, SLC7A1, SLC7A11, SLC7A5,
SLIT1, SMAD3, SMAD6, SMARCA2, SMARCC2, SMARCE1, SMCO4, SMOX, SMPD1, SMPDL3A, SMURF1, SMYD5, SNAI1, SNAP23, SNAPC4, SNORA32, SOCS2, SOS2, SOX12, SOX2, SOX3, SPAG5, SPATA20, SPC25, SPDEF,
SPOP, SPRY4, SPSB1, SQSTM1, SREBF1, SRGAP2, SRRT, SRSF7, SSBP2, SSBP3, SSX2IP, ST3GAL1, ST6GALNAC2, ST6GALNAC5, ST7, STARD13, STAT4, STC2, STK17A, STK32B, STK38, STOM, STON1, STS, STX1A,
STX3, SUCO, SULF1, SUOX, SUPV3L1, SUSD4, SYBU, SYNGR1, SYNJ2BP, SYT1, SYTL2, TACC1, TACC3, TAF1A, TAF1D, TAF6L, TAGLN, TARS2, TASOR2, TBC1D5, TBC1D9, TBX3, TCF3, TCF7L1, TCOF1,
TECR, TES, TESK2, TFAP2A, TFAP2B, TFB2M, TFPI, TGDS, TGFA, TGFBI, TGIF1, THAP10, THBD, THBS1, THUMPD2, THYN1, TIMP3, TIPARP, TJP3, TLCD3A, TM4SF1, TM7SF2, TM7SF3, TMA16, TMED5,
TMEFF1, TMEM14A, TMEM158, TMEM187, TMEM231, TMEM267, TMEM40, TMEM41B, TMSB15A, TMSB15B, TMT1A, TNFAIP8, TNFRSF10B, TNFRSF12A, TNFRSF1A, TNFRSF21, TNFSF10, TNFSF15, TNFSF9, TOP2A, TOX3, TPBG, TPK1, TPST2, TPX2,
TRAF3, TRAF5, TRAFD1, TRAK2, TRGC2, TRIB1, TRIB3, TRIM13, TRIM16L, TRIM27, TRIM52, TRIO, TRMT1, TRMT61A, TSC22D2, TSC22D3, TSEN2, TSKU, TSPAN12, TSPAN4, TSPYL4, TTC17, TTK, TTLL5, TUBB2A,
TUFT1, TWNK, TWSG1, TXLNG, TXNIP, TXNL4B, TXNRD1, UBA5, UBE2G2, UBIAD1, UBR7, UBXN8, UCHL1, UCK2, UGDH, UGT1A1, UNKL, UPF1, UPK1A, UPP1, URB2, USP3, USP34, UST, UTP14A,
UTP14C, UTP20, UTP25, UTP3, VAV3, VDR, VEGFA, VGLL1, VIM, VIPR1, VPS13B, VTCN1, WASHC3, WDR12, WDR3, WDR33, WDR43, WNT5A, WRAP53, WWTR1, XRCC1, YAP1, YARS1, YIPF6, YJU2B,
YLPM1, YRDC, ZBED8, ZBTB14, ZC3HAV1, ZFAND5, ZFP36, ZFP36L1, ZFP36L2, ZFYVE26, ZHX2, ZMYM3, ZMYM5, ZNF165, ZNF174, ZNF195, ZNF202, ZNF23, ZNF239, ZNF248, ZNF263, ZNF274, ZNF33B, ZNF354A, ZNF419,
ZNF444, ZNF467, ZNF473, ZNF480, ZNF512B, ZNF532, ZNF552, ZNF593, ZNF688, ZNF750, ZNHIT6, ZPR1, ZPR1P1, ZSCAN16, ZYX
